Organism: Homo sapiens
Source: Harmonizome dataset TargetScan Predicted Conserved microRNA Targets
Set type: microRNA
Association: target gene-microRNA associations predicted using conserved miRNA seed sequences
Measurement: association by computational motif search

Genes (9):
PHLDB3, ELFN2, ZEB2, TENM3, HMGB1, ARK2C, FZD5, MAFG, ONECUT2

Gene set: hsa-miR-4798-5p
Link: http://www.targetscan.org/cgi-bin/targetscan/vert_70/targetscan.cgi?mirg=hsa-miR-4798-5p
